# gastric ulcer

Organism: Xenopus laevis
Source: Alliance of Genome Resources disease annotations
Evidence codes: IEA electronic annotation

Ulceration of the GASTRIC MUCOSA due to contact with GASTRIC JUICE. It is often associated with HELICOBACTER PYLORI infection or consumption of nonsteroidal anti-inflammatory drugs (NSAIDS).

Associated genes (6):
- fgf2.S (fibroblast growth factor 2 S homeolog): implicated via orthology, IEA based on FGF2 (Hsa)
- cblif.L (cobalamin binding intrinsic factor L homeolog): marker via orthology, IEA based on CBLIF (Hsa)
- ada.S (adenosine deaminase S homeolog): marker via orthology, IEA based on ADA (Hsa)
- ada.L (adenosine deaminase L homeolog): marker via orthology, IEA based on ADA (Hsa)
- ada.2.S (adenosine deaminase, gene 2 S homeolog): marker via orthology, IEA based on ADA (Hsa)
- fgf2.L (fibroblast growth factor 2 L homeolog): implicated via orthology, IEA based on FGF2 (Hsa)

Identifier: DOID:10808
Synonyms: acute gastric ulcer with haemorrhage and perforation; acute gastric ulcer with hemorrhage and obstruction; acute gastric ulcer with hemorrhage and perforation; acute gastric ulcer with hemorrhage and perforation, with obstruction; acute gastric ulcer with hemorrhage and perforation, without mention of obstruction; acute gastric ulcer with hemorrhage AND with perforation but without obstruction
Parent terms: is a peptic ulcer disease
